Matrix metalloproteinase-3 (MMP-3)
Therapeutic Target Database, patented-recorded target

Gene: MMP3
Synonyms: Transin-1; Stromelysin-1; STMY1; SL-1; MMP-3
Class: Peptidase
EC number: EC 3.4.24.17
Function: Can degrade fibronectin, laminin, gelatins of type I, III, IV, and V; collagens III, IV, X, and IX, and cartilage proteoglycans. Activates procollagenase.

Drugs by highest clinical status
Patented: PMID29130358-Compound-Figure10(2a) (inhibitor)
Discontinued in Phase 2: PG-530742 (inhibitor); RS-130830 (inhibitor); GM6001 (inhibitor)
Preclinical: Batimastat (modulator)
Terminated: L-696418 (inhibitor); RO-319790 (inhibitor); BB-1101 (inhibitor); SC-44463 (inhibitor)
Investigative: FUTOENONE (inhibitor); AM-2S (inhibitor); PNU-142372 (inhibitor); PD-169469 (inhibitor); 8-chloro-quinoline-3-carbonitrile (inhibitor); Hydroxyaminovaline (inhibitor); 1-Methyloxy-4-Sulfone-Benzene (inhibitor); PNU-107859 (inhibitor); 3-Methylpyridine (inhibitor); CM-352 (inhibitor); RS-39066 (inhibitor); 5-Biphenyl-4-yl-5-ethyl-pyrimidine-2,4,6-trione (inhibitor); PKF-242-484 (inhibitor); UK-356618 (inhibitor); Ro-37-9790 (inhibitor); IK-862 (inhibitor); MMI270 (inhibitor)
